Relations of Homo sapiens TNFRSF13C in curated interaction databases, through Pathway Commons

TNFRSF13C interacts with ATP2B3 (BioGRID) [PMID 33961781]; ATP2B4 (BioGRID) [PMID 33961781]; GLMN (BioGRID) [PMID 33961781]; LACC1 (IntAct) [PMID 27478939]; LRRK2 (IntAct) [PMID 31046837]; MCU (BioGRID) [PMID 33961781]; MTCH2 (BioGRID) [PMID 33961781]; TNFSF13B (BIND/BioGRID/HPRD) [PMID 12721620, 12755599, 23493554]; TNPO2 (BioGRID) [PMID 33961781]; TRAF1 (BioGRID) [PMID 19698991]; TRAF2 (BioGRID) [PMID 21041452]; TRAF3 (BioGRID/HPRD) [PMID 12471121, 15585864, 21041452]; TRAF3IP2 (BioGRID) [PMID 15485634].